# short sleep, familial natural, 1

Organism: Homo sapiens
Source: GenCC gene-disease validity submissions

Genes (1):
- BHLHE41 (basic helix-loop-helix family member e41): limited (autosomal dominant, PanelApp Australia)

Identifier: MONDO:0020784
